Organism: Homo sapiens
Source: MSigDB 2026.2.Hs, GO molecular function

Members (26):
- KCNMB1 (potassium calcium-activated channel subfamily M regulatory beta subunit 1)
- KCNN1 (potassium calcium-activated channel subfamily N member 1)
- CATSPER4 (cation channel sperm associated 4)
- ANO1 (anoctamin 1)
- CALHM1 (calcium homeostasis modulator 1)
- KCNMB2 (potassium calcium-activated channel subfamily M regulatory beta subunit 2)
- CCT8L2 (chaperonin containing TCP1 subunit 8 like 2)
- PKD2L1 (polycystin 2 like 1, transient receptor potential cation channel)
- TRPM5 (transient receptor potential cation channel subfamily M member 5)
- KCNMB3 (potassium calcium-activated channel subfamily M regulatory beta subunit 3)
- PKD1L3 (polycystin 1 like 3, transient receptor potential channel interacting)
- TMEM63A (transmembrane protein 63A)
- ANO6 (anoctamin 6)
- KCNK18 (potassium two pore domain channel subfamily K member 18)
- CATSPER1 (cation channel sperm associated 1)
- TRPC3 (transient receptor potential cation channel subfamily C member 3)
- CATSPER2 (cation channel sperm associated 2)
- KCNN3 (potassium calcium-activated channel subfamily N member 3)
- KCNMA1 (potassium calcium-activated channel subfamily M alpha 1)
- KCNN2 (potassium calcium-activated channel subfamily N member 2)
- ANO10 (anoctamin 10)
- KCNN4 (potassium calcium-activated channel subfamily N member 4)
- TMEM63C (transmembrane protein 63C)
- TRPM4 (transient receptor potential cation channel subfamily M member 4)
- KCNMB4 (potassium calcium-activated channel subfamily M regulatory beta subunit 4)
- TMEM63B (transmembrane protein 63B)

Gene set: GOMF_CALCIUM_ACTIVATED_CATION_CHANNEL_ACTIVITY
calcium-activated cation channel activity
Exact source: GO:0005227
